postsynaptic modulation of chemical synaptic transmission
Homo sapiens, SynGO expert annotations, shown on human orthologs

Identifier: GO:0099170
Parent terms: under postsynaptic process involved in chemical synaptic transmission

Genes annotated directly (34):
- ATG5 (autophagy related 5): (Intact tissue, Genetic transformation, RNAi / shRNA, Field recordings) PMID 35115539
- BRAF (B-Raf proto-oncogene, serine/threonine kinase): (Intact tissue, Genetic transformation, Whole-cell patch clamp, Field recordings) PMID 16342120
- CAMK4 (calcium/calmodulin dependent protein kinase IV): (Intact tissue, Genetic transformation, Field recordings, Western blot) PMID 10964952
- CHRM1 (cholinergic receptor muscarinic 1): (Intact tissue, Genetic transformation, Antagonist / agonist, Whole-cell patch clamp) PMID 26472558
- CLMP (CXADR like cell adhesion molecule): (Cultured neurons, Intact tissue, Genetic transformation, Biochemical fractionation, IP + WB/MSMS, Whole-cell patch clamp) PMID 33408624
- DCC (DCC netrin 1 receptor): (Intact tissue, Genetic transformation, Field recordings) PMID 23291093
- DRD1 (dopamine receptor D1): (Intact tissue, Antagonist / agonist, Whole-cell patch clamp) PMID 15175382
- DRD2 (dopamine receptor D2): (Intact tissue, Antagonist / agonist, Whole-cell patch clamp) PMID 15175382
- GHRL (ghrelin and obestatin prepropeptide): (Intact tissue, Cultured neurons, Over-expression, Field recordings, Optical physiology) PMID 26153524
- GHSR (growth hormone secretagogue receptor): (Intact tissue, Cultured neurons, Antagonist / agonist, Field recordings, Optical physiology) PMID 26153524
- GNAO1 (G protein subunit alpha o1): (Intact tissue, Genetic transformation, Whole-cell patch clamp) PMID 33535037
- GRM3 (glutamate metabotropic receptor 3): (Intact tissue, Antagonist / agonist, Confocal, Whole-cell patch clamp, Optical physiology) PMID 31735403
- IGF1 (insulin like growth factor 1): (Intact tissue, Genetic transformation, Whole-cell patch clamp) PMID 28683263
- IGF1R (insulin like growth factor 1 receptor): (Intact tissue, Antagonist / agonist, Whole-cell patch clamp) PMID 28683263
- INA (internexin neuronal intermediate filament protein alpha): (Intact tissue, Genetic transformation, Field recordings) PMID 25869803
- IQSEC1 (IQ motif and Sec7 domain ArfGEF 1): (Intact tissue, Genetic transformation, RNAi / shRNA, Whole-cell patch clamp, Western blot, Biochemical fractionation, IP + WB/MSMS, Y2H) PMID 20547133
- NEFH (neurofilament heavy chain): (Intact tissue, Genetic transformation, Field recordings) PMID 25869803
- NEFL (neurofilament light chain): (Intact tissue, Genetic transformation, Field recordings) PMID 25869803
- NGDN (neuroguidin): (Intact tissue, RNAi / shRNA, Field recordings) PMID 22727665
- NRGN (neurogranin): (Intact tissue, Cultured neurons, Over-expression, Whole-cell patch clamp, Field recordings) PMID 19713936
- PLCB1 (phospholipase C beta 1): (Intact tissue, Genetic transformation, Antagonist / agonist, Whole-cell patch clamp) PMID 16339037
- PPP3CA (protein phosphatase 3 catalytic subunit alpha): (Intact tissue, Genetic transformation, Field recordings) PMID 11257222
- PPP3R1 (protein phosphatase 3 regulatory subunit B, alpha): (Intact tissue, Genetic transformation, Field recordings) PMID 11733061; (Intact tissue, Genetic transformation, Whole-cell patch clamp) PMID 20797538
- PRKACA (protein kinase cAMP-activated catalytic subunit alpha): (Intact tissue, Antagonist / agonist, Whole-cell patch clamp) PMID 15590926
- PTK2B (protein tyrosine kinase 2 beta): (Cultured neurons, Non-neuronal tissue, Over-expression, Antibody, Confocal, IP + WB/MSMS) PMID 20071509
- RASGRF1 (Ras protein specific guanine nucleotide releasing factor 1): (Non-neuronal tissue, Cultured neurons, Antagonist / agonist, Antibody, IP + WB/MSMS, Confocal) PMID 14622581
- RASGRF2 (Ras protein specific guanine nucleotide releasing factor 2): (Intact tissue, Genetic transformation, Whole-cell patch clamp, Western blot) PMID 23940355
- SLC1A1 (solute carrier family 1 member 1): (Intact tissue, Genetic transformation, Field recordings) PMID 19923291
- SNX14 (sorting nexin 14): (Cultured neurons, RNAi / shRNA, Whole-cell patch clamp) PMID 24859318
- SORCS3 (sortilin related VPS10 domain containing receptor 3): (Intact tissue, Genetic transformation, Antibody, Field recordings, Western blot, Biochemical fractionation) PMID 24069373
- SYNPO (synaptopodin): (Intact tissue, Genetic transformation, Field recordings, Electrophysiology) PMID 12928494; (Cultured neurons, Genetic transformation, Antibody, Electron Microscopy, Confocal, Electrophysiology, Optical physiology) PMID 25164660
- TENT2 (terminal nucleotidyltransferase 2): (Intact tissue, RNAi / shRNA, Field recordings) PMID 22727665
- TRIO (trio Rho guanine nucleotide exchange factor): (Intact tissue, Genetic transformation, Over-expression, Whole-cell patch clamp, Electrophysiology) PMID 26858404
- WNT5A (Wnt family member 5A): (Intact tissue, Cultured neurons, Genetic transformation, Antibody, Confocal, Field recordings) PMID 28069946
